# endoplasmic reticulum calcium ion homeostasis

Organism: Candidozyma auris
Source: Gene Ontology annotations
Aspect: biological process
Evidence codes: IEA electronic annotation

Any process involved in the maintenance of an internal steady state of calcium ions within the endoplasmic reticulum of a cell or between the endoplasmic reticulum and its surroundings.

Genes annotated directly (1):
- B9J08_002804: acts upstream of or within, IEA

Identifier: GO:0032469
Synonyms: calcium ion homeostasis in endoplasmic reticulum; calcium ion homeostasis in ER; endoplasmic reticulum calcium ion concentration regulation; ER calcium ion concentration regulation; ER calcium ion homeostasis; regulation of calcium ion concentration in endoplasmic reticulum
Parent terms: is a intracellular calcium ion homeostasis
